# Intercell Communication

Organism: Homo sapiens
Source: miEAA, TAM Function precursor

microRNAs (2):
hsa-mir-126, hsa-mir-145
